Organism: Caenorhabditis elegans
Source: WormEnrichr library GO Molecular Function AutoRIF Predicted zscore
Set type: genes predicted for the term from their co-expression with genes already linked to it

Genes (200):
adr-1, alg-2, amx-1, ani-1, apc-1, apr-1, ari-1.2, asd-1, atg-16.1, attf-2, bath-9, baz-2, bet-2, bltp-2, bmk-1, bra-1, brf-1, bub-3, C01G6.3, C04A11.2, C07D10.5, C17E4.20, C35E7.5, C39B5.2, cam-1,
capg-1, capg-2, ccep-97, cdc-25.2, cdc-5L, cdk-1, cdk-4, cdl-1, cdt-1, cec-4, cec-5, cec-8, ced-4, ceh-83, cfim-2, cfp-1, chd-3, chdp-1, cht-1, cic-1, citk-1, citk-2, coh-1, ctr-9, cya-1,
cyb-1, cyk-4, dcr-1, ddx-17, div-1, dnj-23, dpff-1, dpy-26, dpy-28, dscc-1, dsh-2, edc-4, EEED8.15, efl-1, emb-5, epg-7, F10E9.3, F12F6.1, F16B12.6, F28H6.4, F44F1.6, F54D5.5, fbxc-51, flh-1, fzy-1,
gei-6, gfi-3, gfl-1, gid-1, gon-4, ham-3, hcf-1, hcp-6, hda-3, hel-1, hlh-2, hmg-1.2, hrpa-1, hrpf-2, hsr-9, hst-6, htz-1, icp-1, inx-2, inx-3, isw-1, jhdm-1, jmjd-2, kbp-2, kle-2,
knl-1, knl-2, lag-1, let-418, lex-1, lin-35, lin-53, lin-65, lmn-1, lsd-1, lsy-12, lsy-2, M02D8.3, mab-20, mcd-1, mcm-3, mcm-4, mcm-7, mdf-2, mes-4, mig-14, mis-12, mrg-1, ndc-80, nop-1,
npp-10, nrd-1, nrde-3, orc-4, panl-3, pap-1, pbrm-1, pcmd-1, pcn-1, pen-2, phf-15, pig-1, pkn-1, pola-1, pole-1, pqe-1, pqn-65, pri-1, prp-8, R09F10.3, rad-54.L2, rbr-2, rgr-1, rgs-7, rif-1.1,
rnr-1, rpa-1, rsp-2, rsp-6, rtfo-1, sas-5, scc-1, sdc-1, set-1, set-10, set-21, sex-1, sftb-1, skp-1, smc-3, sms-2, snfc-5, spdl-1, spr-3, spr-4, sur-2, swan-1, swsn-2.2, swsn-4, swsn-6,
swsn-7, swsn-9, syf-3, sys-1, T05H10.4, T07F8.4, tam-1, tba-1, teg-4, top-2, ubc-3, ubr-5, ulp-2, unc-37, utx-1, W05H9.2, wapl-1, wdr-5.1, xpo-1, Y45G5AM.7, Y82E9BR.1, zen-4, ZK1053.4, ZK154.5, ztf-18

Gene list: protein methyltransferase activity (GO:0008276)
